Disease: short bowel syndrome
Species: Caenorhabditis elegans
Database: Alliance of Genome Resources disease annotations
Description: An intestinal disease that is characterized by a reduced ability to absorb nutrients due to the physical loss or the loss of function of a portion of the small and/or large intestine.
Identifier: DOID:10605
Synonyms: CLMP-RELATED CONDITION; congenital short bowel syndrome; congenital short bowel syndrome 1; CONGENITAL SHORT BOWEL SYNDROME, AUTOSOMAL RECESSIVE; CSBS; short gut syndrome
Parent terms: is a intestinal disease; is a Postoperative Complications; is a Malabsorption Syndromes
Evidence codes: IEA electronic annotation

Associated genes (1):
- daf-2 (Insulin-like receptor subunit beta;Protein kinase domain-containing protein;receptor protein-tyrosine kinase): marker via orthology, IEA based on Insr (Rno)
